Cell type: Mesenchymal stromal cell, Peripheral blood
Species: Mus musculus
Database: CellMarker 2.0
Cell Ontology: CL:0000134
Papers: Markers of stemness in equine mesenchymal stem cells: a plea for uniformity. Theriogenology 2011 (PMID 21196039) | Neither epithelial nor mesenchymal circulating tumor cells isolated from breast cancer patients are tumorigenic in NOD-scid Il2rg(null) mice. NPJ breast cancer 2016 (PMID 28721373)
Tissue: Peripheral blood
Condition: normal

Marker genes (7):
- Anpep (alanyl aminopeptidase, membrane): review (PMID 21196039)
- Cd34 (CD34 antigen): review (PMID 21196039)
- Cd44 (CD44 antigen): review (PMID 21196039)
- Kit (Kit proto-oncogene receptor tyrosine kinase): reported as CD117; review (PMID 21196039)
- Pdgfra (platelet derived growth factor receptor, alpha polypeptide): reported as CD140a; review (PMID 21196039)
- Ptprc (protein tyrosine phosphatase receptor type C): review (PMID 21196039)
- Thy1 (thymus cell antigen 1, theta): reported as CD90; experiment (PMID 28721373); review (PMID 21196039)
